GO term: 6-pyruvoyltetrahydropterin synthase activity
Species: Homo sapiens
Database: Gene Ontology annotations
Description: Catalysis of the reaction: 7,8-dihydroneopterin 3'-triphosphate = 6-pyruvoyl-5,6,7,8-tetrahydropterin + H+ + triphosphate.
Identifier: GO:0003874
Parent terms: is a carbon-oxygen lyase activity, acting on phosphates
Aspect: molecular function
Evidence codes: IBA biological aspect of ancestor; IEA electronic annotation; TAS traceable author statement

Genes annotated directly (1):
- PTS (6-pyruvoyltetrahydropterin synthase): enables, TAS PMID:3308682; IEA; IBA
